Transcription factor: DNMT1 (DNA methyltransferase 1)
Species: Homo sapiens
Database: ChEA3 tissue library, osteoblast
Content: genes co-expressed with the factor in samples of this tissue

Co-expressed genes (300):
UHRF1, MCM4, LMNB2, NUP62, WDR5, FANCA, SSRP1, PARP1, RNPS1, SMPD4, KIFC1, PKMYT1, CDC25A, CENPO, POLE, NUP188, KHSRP, MCM10, PTBP1, LMNB1, RFWD3, CCAR2, HNRNPAB, TFDP1, CCNF,
RAD54L, TUBB, SHCBP1, INCENP, PFAS, TIMELESS, SRSF2, HNRNPL, MED22, SUPT16H, SF3B2, E2F8, TCF19, EZH2, STIL, KREMEN2, RBL1, ORC1, WDR76, CLN6, PAQR4, TRIM28, NSD2, BRIP1, DTL,
NCAPD3, ESPL1, TACC3, CDK2, TUBA1C, ELAVL1, TICRR, GTSE1, GPRIN1, SMARCA4, SLC19A1, BLM, CFL1, REEP4, HNRNPUL1, RECQL4, NCAPG2, MCM3, PRC1, HNRNPD, CDCA7, NUP205, CCNE2, VARS1, MYO19,
TELO2, CDCA8, E2F1, WDR62, FIGNL1, CNOT9, ATAD2, BUD13, CSTF2, CORO1A, EXO1, HAUS5, NELFB, ILF3, TMEM201, CSK, TOPBP1, SAE1, KIF18B, KIF23, SRSF1, POLD1, KIF4A, SNRNP200, DNA2,
THOP1, C21orf58, PLK4, RBM14, NCAPH, LIG1, MCM6, SLBP, TAF5, CDCA4, EXOSC10, DDX12P, MTFR2, BRCA1, MELK, MCM7, KPNB1, ANLN, CEP128, CHTF18, CPNE2, ZNF887P, SPAG5, TMPO, KPNA2,
DCLRE1B, U2AF2, RRM1, DDIAS, TBC1D10B, TTF2, FANCD2, RABL6, NOLC1, PRPF4, FANCI, GINS1, MKI67, PASK, SF3B4, RP11-22B23.1, CLUH, TUBA1B, CDCA5, CIP2A, KDM4D, ERCC6L, POLD3, CDC45, ENTREP2,
TUBB6, RAVER1, FBXO5, MYBL2, E2F2, NOC2L, MSH6, PRPF19, SASS6, NUP153, ATAD3A, PFN1, RPS6KA4, CDC7, BUB1B, RRP1B, WDHD1, POLA2, HASPIN, TPM3, SRRT, EIF4H, SAPCD2, DPF1, KIF2C,
AKT1, CD2BP2, PGAM5, POLQ, SUV39H1, MBOAT1, KNTC1, KIF11, DGKZ, TCOF1, TOP2A, ARHGAP19, DCAF15, WDR4, MCMBP, EZR, PAK1, BRME1, MDC1, MASTL, DHX9, CHAF1B, ATAD5, TOMM40, SNRPA,
DONSON, CBX2, MTA2, CHEK1, SF3A2, NCAPG, EME1, C4orf46, FOXM1, GRWD1, TRA2B, ACTB, KIF20B, ARHGDIA, SH3GL1, NDC1, WBP11, RAB35, CIT, DEPDC1B, HNRNPK, TPX2, DHX38, TUBB4B, PRPF8,
RAD18, TDP1, EIF5A, CCNA2, GEMIN4, FUS, KIF24, SGTA, AUNIP, NEMP1, MYBBP1A, DCPS, ZWINT, PDXP, DDN, HGH1, HIC2, PLK1, CTD-2116N17.1, PDSS1, ZNF730, HJURP, IQGAP3, CDK16, AC004381.6,
AP1B1, PRR22, KIF22, MCM5, GNAZ, CCDC137, RP11-15H20.8, XKR5, PSRC1, STARD8, GMPPB, MCM8, EIF4A3, KNL1, RAB8A, FANCE, CBX5, ACTG1, RP11-872D17.8, GRK2, SF3A1, NUP85, MYB, DAZAP1, DHX37,
POLA1, CDC6, ACD, DNAJC9, COL2A1, TUBG1, DDX54, CS, KIF14, CABLES2, PPP2R5D, PPP5C, BOP1, CKAP5, BUB1, KHDRBS1, MTHFD1, CEP55, PA2G4, USP1, TOE1, NONO, PCBP1, RRM2, DDX23
